Organism: Homo sapiens
Source: Gene Ontology annotations
Aspect: biological process
Evidence codes: IEA electronic annotation

Genes annotated directly (1):
- PAXIP1 (PAX interacting protein 1): involved in, IEA

Further genes annotated to more specific terms (3):
ASCL2, E2F7, E2F8

GO term: chorion development
The biological process whose specific outcome is the progression of a chorion from an initial condition to its mature state. This process begins with the formation of the structure and ends with the mature structure. The chorion is an extraembryonic membrane.
Identifier: GO:0060717
Parent terms: is a extraembryonic membrane development
Child terms with annotated genes: chorionic trophoblast cell differentiation (3)
